diadenosine tetraphosphate biosynthetic process
Sus scrofa, Gene Ontology annotations

The chemical reactions and pathways resulting in the formation of diadenosine tetraphosphate, a derivative of the nucleoside adenosine with four phosphate groups attached.

Identifier: GO:0015966
Synonyms: diadenosine tetraphosphate anabolism; diadenosine tetraphosphate biosynthesis; diadenosine tetraphosphate formation; diadenosine tetraphosphate synthesis
Parent terms: is a diadenosine polyphosphate biosynthetic process
Aspect: biological process
Evidence codes: IEA electronic annotation

Genes annotated directly (1):
- GARS1 (glycyl-tRNA synthetase 1): involved in, IEA
